Fava bean-induced hemolytic anemia
Homo sapiens, Human Phenotype Ontology gene annotations

A kind of hemolytic anemia that is induced by the ingestion of fava beans.

Identifier: HP:0004814
Synonyms: Fava bean-induced hemolytic anaemia; Hemolytic anaemia following ingestion of fava beans; Hemolytic anemia following ingestion of fava beans
Parent terms: is a Hemolytic anemia

Genes with this phenotype in their diseases (3):
- G6PD (glucose-6-phosphate dehydrogenase): anemia, nonspherocytic hemolytic, due to G6PD deficiency (OMIM:300908, 16/16)
- CASK (calcium/calmodulin dependent serine protein kinase): anemia, nonspherocytic hemolytic, due to G6PD deficiency (OMIM:300908, 16/16)
- GSR (glutathione-disulfide reductase): hemolytic anemia due to glutathione reductase deficiency (OMIM:618660)
